Gene list: ACHN (part 2 of 2)
Species: Homo sapiens
Database: Harmonizome dataset BioGPS Cell Line Gene Expression Profiles
Set type: cell line
Association: gene-cell line associations by differential expression of gene across cell lines
Measurement: gene expression by microarray

Low expression, continued:
SPRR2C, CASQ1, PLCG1, VPS37A, FAM107A, HES2, DOCK5, FUT3, EYA2, NDUFAF5, FAM124B, CYP2C19, THSD7A, FAM131B, WHR1, RYR3, SPRY4, EPX, ZBBX, AVPR1A, NOL4, RRAGB, GSG1, MPC1, MLANA,
GMEB2, VIPR1, PCDHB13, MUM1, SIK2, GABRG3, SHBG, DCHS1, TSEN2, GAS2, ARL14, TNFSF4, IL33, PRM2, HTR2C, DLEU2, CDH11, CYP39A1, SUSD4, VSIG4, PDE1B, USP27X, CD80, PRSS1, NQO2,
HOXD12, SP4, ATP6V1B1, DCT, LOC100129648, DLK1, PAPOLB, HLCS, JRKL, SAA4, C1orf21, GFAP, CAND2, FXYD1, MAPK4, MSX2, PRMT3, SENP7, ECEL1, SDS, KRT81, LGALS13, GRIA4, ATF7, OSR2,
CRP, CCDC102B, TREM2, TNFSF11, LST1, EIF2B5, RGS13, GIMAP6, GFRA3, SMIM8, FST, CD86, SLC16A10, PDYN, ACTA1, GRIN2D, EIF3M, IL24, LOC100127886, DOLPP1, DSG1, FOXE3, DGAT1, LIMS3, MUC7,
CRISP1, KDM4B, MILR1, GFI1, ANKRD12, OGN, ZNF329, ARHGEF9, PAK6, TSKS, MMP16, ZNF529, ZNF157, FAM135A, FN3K, PON1, CYP7A1, SLC17A6, GREM2, RPS17, FOXG1, CTSF, COL9A3, JPH2, ARHGEF10L,
CRCT1, GMDS, ANO1, GUCA2B, ZNF280D, FOXC2, AGBL2, OCM2, ASMTL-AS1, HBE1, HDAC11, CD99, FTSJ1, DPPA4, GPR171, SLC17A7, SRSF4, KCNJ9, TRIM10, CBFA2T3, SLC12A1, ATRN, THEMIS2, WNT4, NEB,
TRPC3, MYOC, FZD3, MYH2, CNTN2, RORA, IGKC, CFAP43, CA1, CARD8, TMEM143, TRAF3IP3, DMC1, CSRNP3, BCL2L14, CDKAL1, IGH, ZNF155, STK4, THAP7, MKRN2, GALNT8, PSG11, TNIP3, TF,
HTR3A, ZNF177, N4BP2L2-IT2, H2AP, SLC67A1-AS, POLB, PDLIM3, NFIX, DACT1, PON3, OCLM, PRG4, TRPM1, GK, ENDOU, PSMG1, UPK1A, TMF1, KLRG1, ELK4, KPNA5, REG1B, MEOX2, LOC647070, RNASE4,
ABCA8, MRPL3, PHF14, KCNMB3, ID3, ANKRD36, ZNF280B, IL2, NPTX2, ASMTL, RSPH14, B3GAT3, SFMBT1, MIS18BP1, DOK3, RUNDC3B, ZNF184, ABCA5, SNCAIP, KLRA1P, FAIM2, DTWD1, ENPP2, CHD2, GCAT,
PIN1P1, C1QA, GPATCH8, GHR, ZNF214, FLRT2, THPO, MX2, SLITRK3, CEACAM3, ZFP69B, SCAI, ASGR2, ZNF365, TNFSF8, PDCL, ADGRE1, SCGB1D1, AFAP1, ATG16L1, ST8SIA5, TAC1, SULT1A2, USP53, PTPRZ1,
ASAP3, GSTM1, NDUFAF7, HRH4, CD28, ELAVL2, HAL, TAS2R7, VCPKMT, BRINP3, BCAS4, TCAP, PDE5A, PDE6A, PSMA4, MYO9A, HTN1, RPS8, TP63, FBXL8, SPG21, KIF5C, ALPL, SLCO1B1, DDX60,
H2AC11, NHERF2, HEY2, MRPS18C, GPR15, TUBBP5, MS4A2, MOG, GNB1L, PIK3CG, CHRNB3, MIER2, DAZL, LGSN, P2RY13, PAX7, CXCL12, ODAM, PLEKHO2, URI1, KAT5, GNL3, NOL7, ZBTB33, TNFRSF10C,
ST20, MYL3, HBBP1, MAGEC3, IL2RA, EVI5, CXCL11, ATP2A1, CRYAA, CPA2, MAGEH1, ZNF136, COL14A1, UBE3A, SLC25A21, ZBTB14, TRIM31, PKNOX1, TEDAR, BTBD8, NDC80, SLC1A7, SNN, PI15, L3MBTL1,
LUZP2, NME8, LRRN2, TRIM48, POU6F2, ELAC1, ZNF426, IRS4, RBM4, ANGPT2, NLGN4X, SERPINB9, CNTNAP3B, TCHH, ZNF711, IL1RAP, PSMC4, NAG18, RASGRP1, PPT2, RETN, ZNF221, TMEM223, ADGRB3, IGKV1-5,
ATP6V0A2, ADAMTSL2, SCG2, THAP9, EPB41, SCN11A, ST3GAL6, PRDM14, ADAM5, HS3ST3B1, TAS2R8, TRIM52, ZNF266, DDX49, PIGA, APCS, MAGEB1, OTC, GNAT1, DCLRE1C, RIOK2, APOC3, EXOSC1, COX7B, RGCC,
POU3F2, ZNF484, KLF12, CTAG2, DHPS, ARHGEF4, HSPA6, PQBP1, U2AF2, OMG, ARHGAP15, ZMIZ1, CDK5RAP2, ATP5ME, CFAP46, RGR, TRMT44, MSL2, GALNT3, PPP1R2, SNRPB2, INE1, CXCL6, S100A5, SOX14,
KCNA3, PIWIL1, MIP, MYL1, PEX14, LY6G6C, PRKACG, PTGDR2, NDRG2, NDST3, SSTR4, TRAPPC9, SH3GL3, CLUL1, EIF1AX, UNC93A, AIRIM, TAF4, VNN1, ST3GAL1, FIP1L1, NOTCH4, BAG4, GRM2, POLR1F,
ZNF813, PAH, MXD3, PDE12, ANOS1, PGK2, GNA14, HSD17B3, DPEP1, INTS8, COLQ, POU4F1, C11orf24, ANKH, TAF1, PDE1A, CHRM4, SLC5A1, SERGEF, BRF1, NR4A3, SLC38A4, HMGB3, ACOX2, DCPS,
FGL1, ZNF34, HNRNPA3P1, PRLH, CBARP, DMTF1, NOP16, MMP24, CD72, H2AC16, NPPB, TTI1, NOCT, LUM, SLC25A31, LYVE1, C8B, TAS2R10, FBXO22, PDCD2, RPS23, IGFBP1, DUOX1, MIR622, DNASE1,
CYP2B7P, CACNB4, OLR1, IGHD, CRTC3, COL21A1, PTPRH, MNDA, SYNE3, MYOZ2, ANG, SLC6A9, GABRG2, HTR1E, ZNF667, ATP7A, PCDH9, TOX, ZIM2, UBR2, CHRNA6, SCRT1, WT1, CENPC, MVB12B,
TOP2B, TRHDE, KRT20, LCAT, SPTB, FBXW12, PAQR5, USE1, TMEM258, CCP110, CDK20, ACTN2, SELE, AQP1, FBN2, PLSCR2, RBMXL2, UQCRB, GPATCH3, KCNA10, DDX43, PDPK1, SCG3, LRP2BP, NECAB2,
PCDHB8, AGO1, MACO1, CXCL9, ZNF623, UBQLN4, MAP2K5, CALML4, MPPE1, FGF12, CLDN7, MB, ICE2, USP16, LAMA4, ADCY3, MBD4, SCN2B, FAXDC2, FCGR3B, IGLV6-57, ATP8A1, GEMIN7, LIN37, CALY,
IMPDH1, KLHL24, MAGEF1, NARF, PAPPA, TNFRSF11B, FEM1C, SLC27A5, OXT, PCDHA2, H4C2, SHANK1, DDX6, ENTR1, KCNH6, TRAPPC2, TAF13, LGR5, RAB40B, ZEB2, GATA3, TNXB, FLVCR2, AFM, N4BP2L1,
HCG4, SLC5A12, CA14, IRAG2, CYP7B1, CNN1, PDGFRA, SLC22A3, ZNF117, VGLL3, ATG3, WWP2, RORB, ABCB4, MMP27, HNMT, HOXB8, YIPF4, BMP15, PPP6C, MOGAT2, CEACAM8, CD163, WNT1, SYT5,
KCNV1, RB1CC1, PTTG2, PPARD, CPLANE1, SLC17A9, RPL37, ZNF674, ARMCX5, TBC1D22A, NR0B2, ZNF783, H2BC3, FBXO41, FLI1, PITPNM3, GPR143, MCM3AP-AS1, EMCN, CDIP1, ARGLU1, MAOA, OR7C2, LMO2, FSTL4,
TCF7, SLC14A2, ACTR3B, PTPN22, NR0B1, CHRNE, LRRC19, CTNNBIP1, BHMT2, IFT140, OR2J2, BRDT, PARP16, ADAM20, HPSE, RPL10, ZNF611, APOL5, ZNF821, NACA2, ALPP, PCDHB12, DNM3, MTNR1A, NAT8,
SETD6, MAGEB3, GTPBP10, RNF39, CCN6, ZNF208, GNAT2, FFAR2, GLT8D1, CCN4, GRIA1, SLA, IKZF3, SERPINA10, REPS1, ALG13, VILL, VBP1, ATP12A, RGS6, IGF2-AS, GZMK, ADAM28, LARGE1, NAALAD2,
TLK1, ERCC4, NCF4, CEND1, AZGP1P1, RNF7, UTS2, ADAM3A, DGKE, DGKI, ATP1B4, GNAT3, F2RL2, MIA2, MELTF, LPAR3, USP1, CLEC2D, PROC, NR4A2, BMP5, SLC66A1, CD1D, ADGRL3, TESK2,
ZNF81, GCKR, PCDHGA10, IL17A, NTAQ1, RPE65, ZFPL1, RNF126, ADH1C, GP5, PTCH1, CEP85, SS18L1, PDHB, HMGCR, ADGRD2, ANKS1B, WDR82, BRIP1, MADD, PMCHL1, XAF1, KIR3DS1, MAGEB2, CALB2,
HAND2-AS1, GTPBP1, TATDN2, SEC61B, RAPGEFL1, PRSS21, MMP12, PPP1R8, GRIP1, KRT6B, COL1A2, E2F2, LAIR2, CYP11B1, ST8SIA2, PSG1, PDE3B, SCYL3, LOC100272216, GC, LRRC31, SLC22A1, USP29, CLEC3B, CAMTA1,
CCDC40, ARMC8, DTNA, TM4SF20, KLK11, TUBB7P, KRABD4, IFT54, CASP5, TRIM58, ZNF500, KCNN4, ANXA9, HSPB6, RIOX2, YWHAH-AS1, PROX1, INPP5E, UMOD, BTNL2, PAK5, SAGE1, ACSL6, GLRA1, TAF2,
AMPH, EN1, ALG3, DLG3, MYOD1, SIGLEC9, CIRSR, PPP2R5B, ACKR1, GH1, LAMB4, FRZB, OLIG2, SHCBP1L, COPS5, YEATS2, ADRA1A, RPS13, RAPGEF4, RNF122, KIAA0894, UTY, LILRA6, TMPRSS2, ACTL6A,
FABP7, CACTIN, CD300A, OR10J1, KBTBD11, CEMIP, LILRA1, FAM184A, ADAM23, C1orf105, GIMAP4, CLIC2, PYGM, CRABP1, CDC23, RAX, CD36, KCNC3, CCK, EPHX3, DENND2A, VWA5A, AAR2, AKAP17A, SLC66A3,
ZNF146, IGF1, TNNI2, AP4E1, SCGN, TAB1, ABHD14A, KLHL9, FGL2, KHDRBS2, FABP2, MS4A1, MGC12488, SNRPN, TCL6, SEC63, CBLB, SMIM14, SPACA1, DUSP22, GRIN2A, GPD1, CMKLR2, OR6A2, CPB1,
RIMS2, ELANE, CASP9, CDC14A, DNAJC24, TBX5, ARB2A, CST2, COA7, VPREB1, SMAD5, FCN1, POU5F1P3, SHROOM2, GRIK4, PITPNC1, PTPRR, OFD1, COL5A1, CRYBB1, ZNF248, CLCA1, PDE4B, GGA1, DCC,
RAG2, MAGEA11, RNF17, UGT2A3, ENTPD3, ATXN3, MAGI2, CIDEA, FLRT1, MAP1LC3C, PDSS2, CXXC4, LMO7, PLA2G2F, LDHAL6B, TMEM144, ZNF571, FCGR2A, AAMDC, ANGPTL7, IGHG1, PRR16, LIFR, ZNF749, AKR1D1,
CLEC1B, CETP, GAP43, PDE6C, MAPK9, PCDH7, POSTN, PHC3, CBLN1, PID1, CNPY4, PSMA7, PCIF1, FMO3, KCNG1, ELOVL4, RANBP9, POLR2K, MORC3, CACNB1, LRAT, CD4, KIF17, CD244, USP3,
PRPF38B, CHI3L1, THNSL1, MERTK, IGSF6, RHD, ACOXL, LRRC37A3, SCGB2A2, FCGBP, TXLNGY, USP49, ZNF253, DPEP2, TRIM3, PHF3, ZBTB43, CSAD, MGAT4C, CSPG4, CLEC10A, IL5RA, SFTPA2, DYNC1LI1, DOT1L,
HGC6.3, EFNB3, TESMIN, HDAC3, SERPINB7, SLC7A8, ZFR2, OPA3, SGCD, HSD3B2, BCAS1, REST, SLC25A14, H4C8, TNNT2, HNRNPH2, CSRP3, MYCNOS, TECPR2, NELL2, SMC5, ENTPD5, HSD17B2, FBXW10B, TGM3,
TPSB2, MANEA, GYPA, EIF4A2, RUNX3, ADRB1, PCDHGA1, NPIPB3, KMT5B, FANCF, SPATA6, CHN2, NTRK2, GDF10, NCAN, ZNF440, DHX29, SPTLC3, ZNF83, ENTPD2, KDM4D, IL1A, COX7A1, MPI, SULT1E1,
VHL, HAPLN1, INSL6, NELFCD, PLXNA1, LONRF3, PAK1IP1, EMX2, SERPINB2, KCNN1, MAGEA1, GAN, KLRC4, ATP4B, MTM1, PRPF39, CDO1, CARTPT, CALHM2, NOD2, COA4, NSA2, HERC3, CLCA3P, KRT12,
STX8, NOL10, GPT, PLXDC1, PLA2R1, ZNF154, DDR1-DT, RBMX2, FAM224A, SNCG, RNF220, ZFX, ZNF468, PSMC6, TUBD1, SPATA7, C11orf71, RASA2, ROR2, CHRNA3, MAPKBP1, CAMP, IQCB1, FNDC11, SLC6A11,
TSHR, PREP, IMP3, DDX4, LRRC2, ADGRL1, NUP160, PROZ, IRF4, MME, CABP5, C8A, ALDH3B2, BSN, CEACAM7, DLK2, LTBP1, FOLR2, TAF4B, NDUFC2, NR6A1, TGIF2, IL12B, DAPP1, CAMLG,
DEFB1, MAN2A2, EN2, RFPL1, MSC, AVIL, SOX5, ZNF331, ZNF322P1, SRD5A3, ZNF280A, CAV3, IGFBP5, MGAT3, SLC24A3, DES, LPAR6, FGF22, ACE2, TRMT5, HSD17B6, CCDC15, PMM1, CHKA, ZBTB7A,
CBFA2T2, CFTR, TMEM94, EDN1, THAP12, RUFY3, REXO4, ZNF587, CIITA, BOP1, SGCA, GABPB1-IT1, TDRD12, NDE1, PDE8A, MED7, FOCAD, EML3, TMEM70, CILK1, SHOX2, SEC24D, MSMB, CNOT8, KDM8,
CROCC, CORIN, CDHR1, STEEP1, HCG26, NCR3, CHRNA2, CYP11A1, ACTL7B, ESM1, TBX1, ZNF609, TSKU, DMBT1, TWIST1, PPP4R2, GYG2, FGF13, CYP2A7P1, MARCHF6, TRPC5, CYP4F2, ATP5F1E, TAAR2, FOXA1,
KHDC1L, TTC33, PTDSS2, EFNB1, HMCES, OR1E1, SMCHD1, PCDHB1, CRYBB3, PCP4, EGF, JAKMIP2, FAM114A2, HIKESHI, DDR2, PJA2, ETFA, C2CD2L, RBM22, COL11A2, PF4V1, C17orf75, SOCS6, HPCA, SRSF10,
TLL1, CCNA1, VWF, GUCA1A, ZNF573, RADX, AHDC1, SDHAF1, MMRN1, ZNF764, SORCS3, FBXO38, DPP6, ERMAP, FZD8, HOXA6, BRWD1, SH3GLB2, SLC6A2, MCF2, SMS, RPS2P45, LOC79999, TRAT1, TM6SF1,
PRPF6, DNAH9, GPLD1, KCNK2, SLC26A6, ITIH4, XIST, CDK5R1, KANK3, CA11, TRAPPC11, ZNF493, CLCNKB, KLHL26, MCF2L2, KLF9, RNF185, IREB2, HCN2, NGDN, KCNE4, TRIM36, TRAC, PCDHB17P, UFL1,
CSTF1, CROCCP3, B3GALT2, CACNG2, CCR1, KCNE5, FSCN3, EXO5, SLC23A2, ZNF165, DKKL1, OR1F2P, AKR7A3, SLC10A2, ITGAL, GARRE1, OPA1, DLL3, SGCG, PPP1R3D, ATP6V0A4, APOBEC3A, NKX3-2, AIP, WRNIP1,
MTRF1L, PPIAL4A, TMC5, HPF1, TRPC4, RNASE2, SLC11A1, LBP, TRHR, DYNC1I1, ZNF257, GPR37, ANKRD55, GLO1, INTS12, PCDHGB5, PHOX2B, MYH1, LAS1L, XPA, PDCD1LG2, CCR6, NKRF, RGS9, POU4F2,
CALCA, HMGN2, ASMT, AICDA, FGB, FUT9, CHRND, CAMK4, TMEM165, RPS3, PRDX4, CHRM2, UBA5, VPS16, C7, ASPA, SSB, LOC100286895, CALB1, NAT2, RUBCN, CCDC82, CMC4, ELMO3, HSD3B1,
SCNN1G, TIPIN, RAI2, MAF, PGLYRP4, FYN, ABCA4, MAOB, MDM4, FOXP3, ASB4, MPL, S100A12, MYLIP, PPP1R16B, CPA4, GTF2H2B, PRB1, EPHA5, H3C1, FRY, ADGRF1, MYO16, ATG2B, GSTM4,
EFS, ITM2A, IFNA7, GNAL, HARS2, TTBK2, ENGASE, LOC100506469, AGTR2, NUBPL, STX16, PPEF2, ZNF551, PRMT2IP, FGF21, FUBP3, EGR4, YTHDF1, TRDMT1, SLC44A1, FKBP6, RAP1A, PLA2G4A, FAM53C, CFH,
MLC1, FOLH1, POLR1B, HERC1, SNTG2, TAOK1, RASIP1, ZNF304, RPL7, RPGRIP1, IRAK3, CADM4, NUS1P3, EMILIN2, CSH1, MUC4, DEPDC5, PNMA3, AK2, ATP9B, IFNA17, TEF, CLDN11, ZNF516, RCAN3,
ECSIT, ZNF816, SNORA21, SLC25A42, CDON, POLR2B, MTMR4, SLC26A4, MTREX, KIF1A, YTHDC2, SOX1, CALML3, CREB3L1, NKX2-8, NAA11, F13A1, TACSTD2, DSC2, ZNF222, ZNF302, HMGXB4, HTR7, CBX7, LDLRAD4,
STXBP3, RNLS, MYH6, CCL18, ORM1, MYT1, PLEKHS1, JCHAIN, NOC2L, SLAMF8, FANCE, HDAC4, MSH3, PRR7, PAIP1, RBM39, TENT5A, S1PR5, LYRM2, YIF1A, PDCD5, LRIG2, NDUFS4, IL10, NIPSNAP2,
DRG1, STEAP4, HABP2, POLR1E, KRI1, COL5A3, FCF1, PPDPF, NRXN1, CHD5, ZNF16, TRPA1, NDUFA6, C6orf47, PANK4, ABHD18, RGSL1, CHP2, ZNF473, OTULINL, RET, ACAA1, POU2F3, SLC14A1, TNMD,
RBBP7, SIM1, PNMT, PPY, CLIC3, TBCA, MBTD1, TAPT1, DLGAP2, GPR85, CEP295, INSL5, NEUROD6, TKTL1, TAT, MSI1, CNKSR2, PRLR, SI, TTC17, ZNF675, GHSR, TENT4A, KCNA1, YTHDF2,
TMA7, RACK1, CNTN6, UBP1, XRCC2, KCNK7, PRELID3B, P2RY1, MROH7, PCMTD2, RAB40A, SF3B5, PTGER2, FRAT1, FAAH, AMT, EOLA1, MAP3K13, CCZ1, CYLC2, PHF20, NTM, ELOC, OLFM4, GAS7,
DUSP7, VENTX, CCNL1, RASSF9, RALGPS1, MORF4L1, PRR4, VEGFA, BSPRY, LIPG, ZMPSTE24, OTOF, PDHX, AVPR2, DRD1, EDNRB, LOC729164, UNC13A, ZNF350, PDK2, ADH1B, NAT10, AR, ATP2A3, AASS,
MAPT, CELF2, XBP1, UTP3, H2AC13, OR7E14P, ADGRV1, TBC1D31, LILRB3, OR2J3, ZIC1, ADAMTS8, NPAS3, FLJ13224, NDST4, SLC13A1, DAGLA, RLF, ARHGAP6, CNIH1, PAXBP1, XYLB, GPKOW, KERA, HTR1D,
MRFAP1L1, C1QB, IFT74, MFSD6, POFUT1, KDM4A, IER5, BRME1, KRT5, SLC25A36, RPL35A, SLC41A3, FBXO34, TMEM156, SSTR1, SVEP1, ZNF236, GZMB, ZNF557, MMP8, TMEM80, ATXN7L1, PRPF19, FAM215A, DKK4,
SPEF1, RECK, RUBCNL, EIF1B, BRD1, LRRC37A4P, PWP2, GABRA5, AMHR2, CLCA2, PCDHGC3, NKX2-1, ZNF226, KIF15, ERC2-IT1, GABRA2, ADGRL4, HRH3, IFNB1, SCUBE2, CCDC106, GNGT1, CPT2, SEMA4C, WRAP73,
PEG3, DOCK3, FNBP1, PUF60, ID4, KLC2, SPINK4, ARHGEF3, ZNF197, PTH, GLRA3, ZNF45, ZNF710, CA9, NMB, ANK1, SEMA3D, PKD2L2, RRH, LSM14A, HLA-DQA1, RIPOR2, SIX2, FER, POF1B,
LIN28A, EYA1, LHX3, ZNF189, CCNE2, OTUD3, PRF1, KIR3DL1, YY2, CDH19, EDNRA, ZNF254, SPRY1, AVP, ITCH, RBMY2FP, MTSS1, KIAA0040, RAP2C, ARHGAP25, LY6H, CYTH2, EEF2, RING1, SNX29P2,
AHSP, MCM6, C22orf31, GABRR1, GDI1, GRHPR, FBXO5, TOMM70, ZKSCAN8, ABCC8, IL13, RDH11, FRAT2, SMARCB1, PDZRN3, SRP19, EOLA2, PNISR, CHRNG, BIN2, BEST1, LRRTM2, LIME1, EDF1, HERC2P3,
KRT76, PCOLCE2, DNAJC15, RNMT, WDR91, ADIPOQ, CRBN, MTHFR, GNL3L, BTF3P11, CYTIP, ECM2, LAX1, ARTN, SLC16A8, MAN1A2, LPAR4, LILRA5, ACE, WNT2, ASB1, BICD1, GJA5, HDAC2, SATB1,
ANKRD53, HSF4, CLDN5, CDC50B, APIP, CEBPE, RAB11B, LDHC, DNAJB5, EGR3, CSE1L, BMPR1B, CCNC, PLOD1, CXCR2, S100A9, KIF26B, UGT2B17, DIDO1, PTGFR, PRDM10, KSR1, ARSL, CTR9, KRT9,
SIGLEC7, L1TD1, TUBGCP3, NRF1, ATP1A2, FOXF1, ACTR5, TDRKH, LMBR1L, IL26, PCYT1B, PLXNB1, RAB27A, GP6, FGR, KDM2A, PPP4R4, COPS4, ABCC2, SPOCK3, TMLHE, NTRK1, FRMD1, GNAO1, STMN1,
MCHR1, GAS1, MAB21L2, DDB1, SNIP1, LAMP5, SLCO1B3, MTAP, EXOSC5, IGLJ3, CCL1, ATP10B, GRK1, KCNJ12, NDUFB5, CMAHP, BCOR, C5orf22, ZNF428, SLC49A3, TFR2, GLB1L2, GREM1, MMP28, MRGBP,
HNRNPDL, CLIC5, KIAA1549L, FCGR2C, SIX5, HSPA1A
